GO Biological Process Annotations 2025
Organism: Homo sapiens
Source: Harmonizome
curated annotations of genes with biological processes

KLHL3, PRKD2, TFAP2B, WNK4 (distal tubule development; The process whose specific outcome is the progression of the distal tubule over time, from its formation to the mature structure. In mammals, the distal tubule is a nephron tubule that begins at the macula densa and extends to the connecting tubule. (Gene Ontology, GO_0072017))
RUBCNL (autophagosome-endosome fusion)
IPO5, KPNB1, RPL23 (ribosomal protein import into nucleus; The directed movement of a ribosomal protein from the cytoplasm into the nucleus, across the nuclear membrane. (Gene Ontology, GO_0006610))
PARK7 (cellular response to methylglyoxal)
ACKR3 (preganglionic parasympathetic fiber development)
CD34 (extracellular exosome assembly)
NMT1, NMT2, NTMT1 (peptidyl-glycine modification; The modification of peptidyl-glycine. (Gene Ontology, GO_0018201))
HDAC6 (polyubiquitinated protein transport; The directed movement of polyubiquitinated proteins in a cell, including the movement of proteins between specific compartments or structures within a cell. (Gene Ontology, GO_0070844))
DPYD, DPYS (uracil metabolic process; The chemical reactions and pathways involving uracil, 2,4-dioxopyrimidine, one of the pyrimidine bases occurring in RNA, but not in DNA. (Gene Ontology, GO_0019860))
OGFOD1, P3H2, PDZD2, PPIA, PPIB, PPIL1 (peptidyl-proline modification; The modification of peptidyl-proline. (Gene Ontology, GO_0018208))
HSPA1A (positive regulation of endoribonuclease activity)
TRABD2A, TRABD2B (regulation of protein oxidation)
FYN (cellular response to L-glutamate)
PORCN (protein palmitoleylation; The covalent attachment of a palmitoleyl group to a protein. (Gene Ontology, GO_0045234))
CEP290, FGFR2, PROX1, SOX9 (otic vesicle formation; The process resulting in the transition of the otic placode into the otic vesicle, a transient embryonic structure formed during development of the vertebrate inner ear. (Gene Ontology, GO_0030916))
CBLN1, GRID2, KNDC1, NRXN1, OPHN1, PROX1 (glutamatergic neuron differentiation)
AKR1B10, AKR1C3 (sesquiterpenoid catabolic process; The chemical reactions and pathways resulting in the breakdown of sesquiterpenoid compounds, terpenoids with three isoprene units. (Gene Ontology, GO_0016107))
DCTPP1, DUT (pyrimidine deoxyribonucleoside triphosphate catabolic process; The chemical reactions and pathways resulting in the breakdown of pyrimidine deoxyribonucleoside triphosphate, a compound consisting of a pyrimidine base linked to a deoxyribose sugar esterified with triphosphate on the sugar. (Gene Ontology, GO_0009213))
ATP8A1, ATP8A2 (aminophospholipid translocation)
EPDR1 (myofibroblast contraction)
PEX13, UBR3 (suckling behavior; Specific behavior of a newborn or infant mammal that results in the derivation of nourishment from the breast. (Gene Ontology, GO_0001967))
MTFMT (charged-tRNA amino acid modification; The covalent alteration of an amino acid charged on a tRNA before it is incorporated into a protein, as in N-formylmethionine, selenocysteine or pyrrolysine. (Gene Ontology, GO_0019988))
NR5A2, TET1 (inner cell mass cell differentiation; The process in which a relatively unspecialized cell acquires specialized features of an inner cell mass cell. (Gene Ontology, GO_0001826))
GATA1, ZFPM1 (regulation of definitive erythrocyte differentiation; Any process that modulates the rate, frequency, or extent of definitive erythrocyte differentiation. Definitive erythrocyte differentiation occurs as part of the process of definitive hemopoiesis. (Gene Ontology, GO_0010724))
ISYNA1 (inositol biosynthetic process; The chemical reactions and pathways resulting in the formation of inositol, 1,2,3,4,5,6-cyclohexanehexol, a growth factor for animals and microorganisms. (Gene Ontology, GO_0006021))
LYN (positive regulation of mast cell proliferation; Any process that activates or increases the rate or extent of mast cell proliferation. (Gene Ontology, GO_0070668))
MOCOS (negative regulation of meiotic chromosome separation)
ITGAM, ITGB2, NT5DC2 (negative regulation of dopamine metabolic process; Any process that stops, prevents, or reduces the frequency, rate or extent of the chemical reactions and pathways involving dopamine. (Gene Ontology, GO_0045963))
RRM1, RRM2, RRM2B (2'-deoxyribonucleotide biosynthetic process; The chemical reactions and pathways resulting in the formation of a 2'-deoxyribonucleotide, a compound consisting of 2'-deoxyribonucleoside (a base linked to a 2'-deoxyribose sugar) esterified with a phosphate group at either the 3' or 5'-hydroxyl group of the sugar. (Gene Ontology, GO_0009265))
PTPN22 (phosphoanandamide dephosphorylation; The process of removing one or more phosphate groups from a phosphorylated anandamide. (Gene Ontology, GO_0035644))
